# EBNA1BP2

Organism: Homo sapiens
Source: Enrichr library BioPlex 2017
Set type: proteins that physically interact with the named protein or belong to its complex
Resource: http://bioplex.hms.harvard.edu/

Genes (30):
BRIX1 CNBP GPATCH4 H1-1 H1-4 KNOP1 MACROH2A2 MAK16 NOP53 NPM1 NUCLEOLIN PDGFB PRR11 PUM3 RBM4 RPL18 RPL18A RPL27A RPL3 RPL30 RPL37A RPL7A RPL8 RPS8 RPS9
RRP8 SRP68 TPM2 WDR46 ZC3HAV1
